Organism: Mus musculus
Source: TFLink, small- and large-scale evidence

Targets (2772):
Cep128, Bbof1, Mapkap1, Mpv17l, Macrod2, Slc7a5, Slco4a1, Ctdp1, Sec61a1, Anapc13, Rps3a1, Zfp94, Aurkaip1, Idua, Snx24, Nudt6, Rabggtb, Atg101, Spag4, Paxip1, H2az2, Cetn4, Mcee, Taf5l, AA474408,
Zbtb41, Swi5, Tfb2m, Lrr1, Arpc2, Laptm4a, Rmi1, Zfp790, Snx17, Cmtr1, Etnk2, Lamc1, Laptm4b, Rpl28, Gtf2h5, Lrig2, Eif1, Selenoh, Usp49, Elp2, Ndufaf2, Ubxn7, Lsm12, Gmps, Tlcd1,
Map10, Nprl3, Eef1b2, Niban1, Abcf3, Rnft2, Gucd1, Ptprk, Hook1, Prkaa2, Cand1, Prpf4b, Slc35b2, Ptcd2, Usp31, Cebpz, Apbb3, Paics, Mapk14, Nek4, Krr1, Tm7sf3, Impa1, Pigm, Get4,
Prelid3b, Rnpepl1, Capza1, Dpy19l4, Ap3s2, Minpp1, Hmgn1, Pnrc1, Gatd3a, Ino80, Nufip1, Arhgef12, Srd5a1, Ccnb1, Strip1, Tyw5, Btg2, Fbxo9, Gcc1, Acvr1b, Zfand1, Mob4, Pcnt, Nudc, Lbr,
Snrnp35, Strada, Setd5, Desi1, Sec23ip, Ngrn, Siral2, Nrm, Rtel1, Bcat2, Pds5b, Rsf1, Swt1, Kmt5c, Mrps14, Bicd2, Galnt2, Hjurp, Aamdc, Wbp2, Uimc1, Ptges3, Cox17, Psap, Scaf11,
Eci1, Ddx21, Ino80c, Moap1, Zcchc7, Rccd1, Vti1b, Ykt6, Mettl25, Txndc11, Dpy30, Ckap2l, Ebag9, Kpnb1, Pom121, Ilkap, Myh10, Dcaf12, Cptp, Eif4b, Dhx37, Mettl26, Rab11fip3, Trmt11, Ric8a,
Tmem18, Stard7, Cops2, Kmt2e, Scamp5, Tsc22d1, Pskh1, Rps14, Stx4a, Snx5, Gtf3c6, Phykpl, Gm20715, Entpd6, Ssrp1, Kmt2b, Ccne2, Anapc15, Noxo1, Eif4h, Hsp90aa1, Gnai1, Lmbrd1, Fbxw2, Stk4,
Rchy1, Polr1c, Ddost, Tubd1, Zfp148, Eif5, Ubr5, Ccdc86, Epb41, Fam89a, Xpo6, Cpsf4, Trib1, Prps1l3, Igf2bp2, Fhip2a, Xrcc6, Mier2, Tgs1, Eif2d, Hsp90b1, Eef1g, Adar, Lztr1, Dot1l,
Fcf1, Ezh1, Rufy3, Nubp1, Ppm1a, Asl, Sidt2, Zfp229, Perp, Mbtps1, Hp1bp3, Rab7, Nop58, Dffb, Cops5, Pole, Csgalnact2, Pum3, Exosc7, Crip2, Smad2, Sephs1, Syne3, Prpf40a, Tut4,
Dync1li1, Cnot6, Shc1, Slco5a1, Slc30a6, Crat, Polr2e, Pimreg, Synpo, Rpf1, Eid2, Sptbn1, Tra2b, Prpf3, Alad, Eri2, Gsk3b, Gipc1, Ppan, Cdk8, Zfp960, Mettl5, Mical1, Kcnh1, Rpl18,
Dhps, Ark2c, Kiaa0895, Tmem131, Pnpla8, Adam11, Rars2, Med21, Stag1, Chd8, Thumpd1, Lcor, Dlgap4, Nsun2, Asph, Zfp532, Herc1, Phip, Arhgap11a, Gtf2e1, Polr3b, Tubb3, Sgtb, Rhebl1, Tyw1,
Ybx1, Zfp114, Mak16, Gtf3c1, Chmp5, Tec, Rbmxl2, Nup188, Snapc5, Fbxo27, Derl2, Pxmp2, Mrtfa, Ppp2ca, Ankra2, Ddx39b, Mrps10, Lcmt2, Nudt3, Atp5po, Cspp1, Zfp985, Jade3, Tor1aip1, Manf,
Ccny, Mcm7, Mageb3, Ints2, Tbck, Snx30, Znrf3, Rrm2, Tex9, Commd5, Katnip, Marf1, Dna2, Tex10, Taf15, Katnb1, Cse1l, Mtx1, Bmi1, Vps28, Zfp472, Zfp383, Lgalsl, Srrm3, Mt2,
Syne2, Psma3, Zfp866, Vpreb1a, Dhx16, Rpl21, Gid4, Spry2, Gtf2e2, Zpbp2, Zswim5, Kcnq3, Rangrf, Arsg, Ccar1, Ezr, Otud7b, Rad54b, Ccdc171, Spout1, Aida, Rad1, Msh6, Spryd3, Nfe2l2,
Ormdl2, Psmd8, Ncaph, Gramd4, Xrcc4, Gm20695, Kif14, Slc25a28, Dcakd, Ferry3, Ece1, Exo1, Gk5, Surf2, Rad9a, Kcnk5, Map3k14, Capza2, Polr1e, Naa60, Acsf3, Psmg4, Btbd1, Afg3l2, Tsn,
Cep57, Tarbp2, Tbrg4, Pgap2, Cutc, Ndufa2, Cacul1, Pabir1, Eif3b, Fam76b, Nxpe3, S100pbp, Kcnj10, Herpud2, Tial1, Rap1b, Mphosph10, Nsmce3, Gin1, Tcte2, Rps6ka5, Map3k4, Arf3, Cnih4, Lag3,
Rtn4, Nudt4, Rbm45, Caprin2, Btbd8, Hlcs, Nvl, Pms1, Zfp715, Pank2, Ppig, Rmnd5b, Gm29427, Mllt1, Izumo2, Ttc3, Jpt2, Kmt2d, Rpl6, Ccdc14, Itgb3bp, Rnf4, Etf1, Cnot2, Atp6v1f,
Rbm33, Cep250, Fan1, Cops7a, Mrpl39, Vasp, Mipol1, Lamtor1, Atn1, Map4, Aspm, Nr2c2ap, Plekha1, Tnpo1, Mrpl52, Ccser2, Hsd17b12, Pgbd5, Ube3d, Cfap126, Gm21992, Rnf166, Skp2, Mrpl17, Gm10644,
Slc5a6, Ddit3, Sdad1, Ssu72, C2cd5, Cers1, Aldoa, Hddc3, Acad9, Adipor1, Plec, Rfx1, Klf11, Arhgap12, Slc39a11, Slain2, Zfp638, Rbm15, Mpc1, Ctr9, Cep63, Msantd3, Ppm1h, Osbpl8, Ankrd12,
Fbxl20, Ubp1, Slc6a16, Nomo1, 4933424G06Rik, Mtss1, Cmtr2, Mark3, Gm37988, Yrdc, Ythdf2, Katnbl1, Atad1, Tbc1d13, Xpa, Hspb9, Fbxl6, AU041133, Tapt1, Ncbp1, Coq8a, Secisbp2, Hsf1, Hgh1, Psat1,
Wdr43, Timm17a, Fbxo45, Zfp207, Iba57, Ahsa1, Zfp69, Nhlrc1, Usp38, Usp32, Pabpc1, Cic, Prxl2c, Thumpd3, Gm11175, Hif3a, Tmem132a, Abcg2, Ska3, Dnajb6, Gm28778, Lins1, Cox16, Map3k7, Tmem270,
Tmem68, Vamp4, Psmd7, Tom1l1, Nrf1, Nmnat3, Actl6a, Sart3, Tmem123, Cd2ap, Rps11, Usp16, Cdk5rap3, Afg3l1, Rnf126, Chd1, Zfp850, Rpl3, Ndufs1, Mpdu1, Tmem42, Smg9, Ldha, Repin1, Tmem80,
Slc75a1, Dcaf7, Slc35e2, Hilpda, Gar1, Alg2, Prdm2, Arf1, Vti1a, Ptpn21, Rexo4, Lrrfip1, Spice1, Derpc, Cop1, Kbtbd2, Il6st, Mrps18b, Lsm2, Ccnh, Elavl2, Polh, Gpalpp1, Wars1, Leprotl1,
Fam178b, Rasgrp2, Ccdc157, Tep1, Vars2, Pitpnb, Dnajb4, Morc2a, Itpr3, Nfat5, Fus, Bet1l, Psma2, Camta1, Trmt1l, Pkn2, Lamp1, Numb, Ckap2, Asb7, Dop1a, Crybg2, Hivep3, Zfp518a, Gdf1,
Sra1, Tmco1, Mphosph8, Rpl13, Fkbp1a, Zfand4, Poldip2, Ppp1cc, Tmed10, Zfr2, Dhx30, Zc3h4, Hnrnpd, Aurkb, Cox8a, Slc33a2, Akt2, Uhrf1, Sfi1, Kctd13, Sptssa, Spryd7, Pgrmc2, Ndufaf7, Atp9b,
Aebp2, Clns1a, Kyat1, Mybbp1a, Klhdc4, Slc39a13, Wtap, Farp1, Tesmin, Rnf113a2, Dmac2, Cnnm2, Fance, Cmas, Rps19, Bag1, Rsl24d1, Tcof1, Tpt1, Sf3a2, Acap3, Mfsd6l, Hibadh, Shq1, Grhpr,
Sec13, Mbtd1, Raf1, Ggnbp1, Mlst8, Rspo4, Dgat2, Prkag2, Rpl38, Gm3468, Wdr25, Rnaseh2c, Ppp2r5a, Slc61a1, Nrarp, Rpl37a, Stat3, Pfn4, Ttc17, Uap1l1, Dnajc1, Slc35a4, Zfp81, Utp3, Mga,
Mrpl15, Rnh1, Tnks2, Lbhd1, Mepce, Anapc10, Mxd3, Knl1, Cacng3, Dmxl1, Rbm14, Nrip1, Xkr6, Banf1, Npat, Nxt1, Trim37, Klhdc10, Asb6, Etfdh, Kmt5b, Zbtb37, Pfdn2, Ccdc91, Polr1d,
Ube2k, Atf5, Herpud1, Boll, Cryzl2, Smg5, Hbp1, Akap7, Spata2, Nup54, Nme1, Fpgs, Gm28539, Slc9a8, Usp47, Pgm2l1, Ptcd1, Psmb5, Epo, Ccng1, Gtf3c5, Nat10, Cox6c, Ciao3, Actr1b,
Rfc4, Pura, Sarnp, Park7, Usp6nl, Dicer1, Sgms1, Pnp, Gtf3c3, Eef1akmt4, Rabl3, Glmn, Uvssa, Lrpprc, Cry1, Ptk2, Sco1, Nfatc2ip, Atp5f1a, Cebpzos, Slc26a11, Ndufa13, Uspl1, Rps10, Erg28,
Pmpca, Ccdc71, Sptlc2, Slirp, Selenok, Socs4, Hdhd3, Ppp1r3f, Ipp, Ap1m1, Rbm8a, Klhl11, Sil1, Hmgcr, Ddx50, Fkbp3, Actr1a, Stpg2, Hspa9, Mib1, Arfgap3, Rnf5, Gfm2, Ndufa11, Nr1h2,
Zbtb49, Atp6v1c1, Crk, Arfip1, Gm20422, Zdhhc24, Plaa, Eif2a, Pdia3, Asxl3, Kxd1, Snu13, Ctsz, Igfbp2, Exosc5, Snrpd3, Smdt1, Arhgap28, Arfgef1, Pole4, Baz1b, Adhfe1, Coro2a, Irak2, Shcbp1l,
Klf10, Eif1ad, Commd7, Polr3g, Utp4, Metap2, Mmaa, Gpd1l, Zfp219, D5Ertd579e, Tmem263, Morc3, Cplane1, Nemp2, Pebp1, Mcm8, Tecpr1, Scamp4, St7l, P4hb, Cdca7l, Rassf3, Hes6, Ddx42, Rab3gap2,
Tspan5, Espl1, Slc25a3, Slc6a21, Plekhm3, Pde12, Xrcc1, Wdr4, Atp5mc1, Mtarc2, Nup210, Rnf168, Morf4l2, Prom2, Rpl19, Ca13, Tubg1, Abcc10, Tnrc6c, Safb2, Rbbp4, Atg16l1, Clcn3, Rplp2, Nop2,
G3bp1, Trib3, Ten1, Ano6, Usp8, Osbpl1a, G6pc3, N4bp1, Nipsnap2, Xpot, Dis3, Uck1, Got2, Mrps18a, Ttll5, Bclaf3, Slc30a5, Cstf2, Ankrd9, Ncbp2, Anp32b, Zfp597, Ifnar2, Tbl1xr1, Rnpc3,
Taco1, Tigar, Rad23a, Iscu, Cnst, Fxr2, Egln2, Coq5, Tbc1d17, Pdzd11, Fam149b, Sbf2, Kiaa0100, Cep95, Slc7a1, Arv1, Rpl36a, Zfp382, Vps54, Rps17, Rad50, Odad3, Exosc2, Ywhag, Arel1,
Rabif, Ik, Polr2f, Rangap1, Gm10941, Chtop, Pcx, Pcnx3, Acss1, Synj1, Glod4, Phb2, Vmac, Inpp5e, Chmp6, Nutf2, Bop1, Arhgef16, Atf2, Cox5a, Zkscan1, Metap1d, Gmfb, Mrs2, Zfp512,
Atp23, Ywhae, Rps20, Fbxo5, Coq2, Rab8a, Hpf1, Polr2c, Orc2, Nsmce1, Abhd17b, Wdfy2, Fat1, Ncln, Pou2f1, 4930524J08Rik, Ptpa, Golga1, Amt, Trmo, Cog4, Rita1, Marchf7, Ubfd1, Ncam1,
Vac14, Dcp1b, Zfp787, Wdfy1, Ltv1, Psmd6, Stk25, Sdhd, Txndc9, Eif2b4, Alg12, Ppil3, Mcm10, Trim56, Entr1, Mtx2, Dbf4, Rpl7a, Rexo2, Eif4ebp1, Nars1, Ice2, Ttpa, Sgk3, Pdxdc1,
Rassf1, Anapc7, Prdx1, Cilk1, Yme1l1, Eif5b, Ccdc40, Mynn, Cdkn2d, Tmf1, 4930558K02Rik, Sf3b3, Zfp998, Fkbp5, Golga2, Ago3, Spata6, Tomm70a, Mllt11, Commd1, Rab21, Rnf44, Hoxc10, Ubap2, Gpr19,
Npnt, Rps15, Map2k1, Pdrg1, Pigl, Fam120a, Mavs, Tmem268, Gclm, Eif4a1, Atad3a, Ice1, Ormdl1, Hmgb1, Sccpdh, Trappc6a, Tex22, Cdan1, Tent4a, Rpl41, Ttll12, Notch4, Efcab12, Cipc, Ahi1,
Nop16, Foxk2, Nars2, Pitpnc1, Hspd1, Ctc1, Hnrnpc, Zcchc2, Msh4, Srebf1, Mipep, Tm9sf2, Tmem234, Pdzd8, Rnf20, Bloc1s5, Zswim7, Hspe1, Lrp11, A2m, Ccdc51, Klf5, Hsf2, Rplp1, Bmyc,
Cacna1h, Sinhcaf, Acsl3, Tmem168, Narf, Jmjd6, Sphk2, Palb2, Srsf10, Mettl2, Mcph1, Eif2b3, Fis1, Fxr1, Mettl1, Nupr1, Dnaaf1, Mapk9, Eri1, Bcdin3d, Arfrp1, Ppp4r2, Smim14, Adgre5, Mtg1,
Zfp217, Spdl1, Erh, Dcun1d4, Bag6, Utp15, Nol6, Sars1, Hic2, Fzd5, Sbk1, Glrx3, Mblac2, Cyp20a1, 1810010H24Rik, Man2c1, Itgb5, Crot, Hs6st1, Insig1, Ppargc1b, Ubb, Deptor, Abca7, Vkorc1,
Pfkl, Cep126, Dnaja3, Mrps27, Eif3a, Saxo6, Adnp, Ola1, Xxylt1, Psmf1, Caprin1, Tbk1, Chfr, Pigt, Prdx5, Gna11, Nanp, Pisd, Scarb2, Pcna, Cops3, Zfp598, Trnt1, Pard6b, Borcs7,
Cyb5rl, Tbccd1, Ran, Ssbp3, Zfp513, Slit2, Tgif2, Leng8, Rpl18a, Ppm1g, Ssr1, Bhlhb9, Dpagt1, Ctdspl2, Mtus2, Bola1, Ttpal, Zfp143, Dhcr24, Sun2, Hdhd2, Cflar, Trmt13, Clu, Gnb2,
Tmem167, Snrnp70, Galk1, Taf1c, Ccdc92, Ccnj, Tmx3, Ramp2, Ipo4, Lrp10, Mdk, Gmeb2, Fiz1, Gtf2a1, Tcp11, Ttc41, Gm28043, Fndc3b, Csrnp2, Cad, Cc2d1b, Shroom3, Ipo7, Fam53b, Cfap97,
Ccdc112, Rexo5, Sar1a, Ung, Dolk, Sugp2, Rfc1, Amacr, Trappc8, Ckap5, Timm23, Anln, Mycbp2, Znhit2, Ivns1abp, Lactb2, Rpl9, Sdha, Atp1b3, Zfp24, 2410002F23Rik, Ubiad1, Tars1, Sdf2l1, Tuba1b,
Utp23, Ccne1, Ccdc186, Commd1b, Ninl, Klk1, Tbkbp1, Mrpl49, Naa50, Maneal, Ccdc88a, Sys1, Asb3, Adarb1, Msc, Man1a2, Zbtb8os, Apmap, Larp4, Slc16a1, Slc25a53, Wdr89, Stam2, Hvcn1, Smpdl3b,
Plekhj1, Prmt7, Rufy2, Btg3, Naf1, Mid1ip1, Samm50, Poc5, Zbed6, Lmbrd2, Gm20518, Zscan12, Poldip3, Mrpl40, Tmem107, Upf3a, Pbrm1, Tcf4, Ube2n, Tpp2, Zgrf1, Lmf1, Gm10762, Pcbp1, Ccdc66,
Mafk, Senp5, Fam216a, Mrps21, Kctd6, Trir, Selenof, Xpo4, Rhno1, Tent4b, Lyset, Eif3i, Pdcd2, Hs2st1, Polr2h, Tpi1, Lrrc8a, Alkbh3, Ctdsp2, Pelo, Aldh9a1, Mettl9, Hnrnpf, Klhl28, Snapc4,
Rheb, Ncbp2as2, Tomm20, Mamdc4, Lrrc14, Hexa, Ryr2, Ccdc127, Tbl3, Chek2, Nub1, Pithd1, Bap1, Rev1, Hyou1, Afg2a, Trpm7, Dcaf11, Gm8206, Thrap3, Selenos, Ccdc47, Nudt9, Zdhhc12, Bivm,
Sox13, Rpl29, Adprs, Dynlt1, Actn1, Trappc11, Ttc13, Foxo3, Agk, Nif3l1, Cstf1, Pals1, Scfd2, Coa7, Nfkbil1, Dkkl1, Nup107, Aste1, Hdgf, Ears2, Atp5mg, Zdhhc3, 2310061I04Rik, Bcat1, Hnrnpa2b1,
Tomm6, Abcc4, Zcwpw1, Papola, Cpsf1, Dyrk3, Mri1, Gas2l1, Ocel1, Slc7a6os, Rbm39, Snrnp27, Dcph1, Rps5, Zfp507, Actn3, Hfm1, Zfp62, Dcaf10, Tbpl1, Slc35a1, Map3k12, Uchl1, Pdha1, Dgke,
Itpk1, Galk2, Fem1c, Lemd3, Cenpm, Slc25a29, Utp25, Them4, Mrpl37, Akt1s1, Epn1, Dph5, Dpf2, Gpn3, Azin1, Rap1gds1, Snip1, Septin2, Fktn, Ggct, Ift172, Mrpl43, Dus3l, Akap1, Kctd7,
Tiprl, Tmem116, Lyar, Grsf1, Cnpy2, Ogdhl, Igf2bp1, Tcea1, Clcc1, Lypla1, Mrrf, Cdkl3, Srp68, Rgl1, Usp22, Mthfsd, Msto1, Higd2a, Lzts2, Eef1a1, Bmal1, Mrpl45, Tbc1d15, Dennd4b, Rnps1,
Rreb1, Yars2, Xtbd1, Etv3, Deaf1, Smad5, Snap23, Ist1, Aasdh, Ppp1cb, Eef2k, Usp48, Mapk8ip2, Slc3a2, Als2, Wdr47, Cbl, Zeb1, Otud4, Rfx3, Nsfl1c, Hint3, Dele1, Top6bl, Wdr12,
Map2k7, Pttg1ip, Nufip2, Ttf1, Adck5, Zfand2b, Ap4m1, Rpf2, Kpna2, Anp32a, Naa25, Tunar, C1qbp, Cstf3, Tmbim6, Alg1, Rida, Ing2, Rnf26, Ipmk, Nuf2, Rpl31, Mrm1, Atp6v0c, Jpt1,
Rnf32, Srcap, Psmb1, Fbrsl1, Riok2, Adprm, Kif26a, Prkar1b, Trabd, Unc119, Pfkfb2, Atxn2l, Cdk11b, Aldh16a1, Aco1, Rps8, Pacc1, Enah, Plod2, Nucleolin, Hmgb2, Qrich1, Mpv17l2, Zfp263, Thop1,
Timm8b, Aldh7a1, Gm49342, Rnft1, Pigc, Cecr2, Tars2, Rpl23a, Cluh, Frs3, Sgo2, Aimp1, Rpl10a, Zgpat, Acacb, Trim59, Rock2, Pcmt1, Ippk, Birc2, Pnkd, Rbbp7, Uqcc2, Tsc22d2, Pdss1,
Uggt1, Ece2, Nol11, 1810024B03Rik, Mgat5b, Ppp1r3c, Yjefn3, Memo1, Stt3a, Acy1, Zfp12, Phkb, Smyd3, B4galt2, Sec61b, Sdf4, Ldah, Tsg101, Ddrgk1, Lrsam1, Rybp, Cc2d1a, Parp11, Cep152, Orc3,
Ggnbp2, Entpd5, Fam161a, Gpd2, Atxn2, Pgp, Lnx2, Wdr77, Utp14b, Ube3a, Limk2, U2af2, Ccnc, Samd15, Gpr180, Gigyf2, Dnmt1, Ppp1r10, Trim3, Farsb, Tsr1, Taf5, Anks3, Ap4e1, Fyn,
Sppl2b, Bmpr1a, Ndufb7, Rrp12, Ap3m1, Usp5, Rrp15, Unc13a, Zfp941, P2rx4, Fchsd2, Kdm4c, Aurka, Safb, Acbd3, Ccnf, Erbin, Pum2, Senp2, Mrpl32, Ppwd1, Iqck, Mis18bp1, Slc29a1, Tmem39a,
Pdxk, Pitrm1, Dguok, Ttk, Riox2, Cdt1, Klf2, Tmbim4, Eif4g2, Seh1l, Pik3r2, Surf1, Slc16a6, Hells, Gemin7, Pex13, Ufsp1, Camk2g, Setd1a, Lmnb1, Atosa, Gemin6, Nup153, Ankrd46, Cfap20,
Atp6v1a, Kcnb1, Dennd6a, Pold2, Sfswap, Keap1, Bsg, Dnali1, Zfp963, Sfpq, Aspscr1, Klc2, Msl2, 4933406P04Rik, Rbm25, Gak, Larp1, Nanos1, Rbl2, Hsdl1, Snrnp48, Zfp51, Emc4, Erc1, Map3k11,
Ccdc181, Atp6v1g2, Fkbp4, Golga3, Cnppd1, Qdpr, Timcc, Zfp560, Ddb1, Ect2, Cab39, Nfatc3, Emc6, Trp53rka, Wdr36, Klf9, Recql4, Sema4b, Fau, Trip13, Nxf1, Crcp, Sec62, Nktr, Rps3,
Faap20, Dhx9, Ppm1n, Znrf2, Zc3h18, Rps25, Riox1, Smarcc1, Srrt, Zdhhc6, Ythdc1, Calm2, Usp10, Mcm3, Ppm1f, Ttc34, Alg3, Nop56, Mex3b, Mettl23, Drap1, Hectd1, Cdc42se1, Atp2a2, Mdm2,
Pals2, Ndufab1, Lin9, Aen, Lmln, Vps26b, Zfp688, Tiparp, Wee1, Ahctf1, Washc5, Myo10, Mydgf, Galnt1, Ccdc106, Necap2, Fam162a, Pou4f1, Lipt2, Hps5, Uhrf2, Stard3nl, Lin52, Cog7, Tamm41,
Pgk1, Ift54, Lrp6, Zkscan6, Bard1, Maskbp3, Urb2, Map3k10, Mpnd, B4galt1, Ubqln1, Ndufaf5, Txlna, Aaas, Esyt1, Rad51, Rnf38, Rab22a, Pwwp3a, Haspin, Rasal2, Tomm40, Rbm38, 2310057M21Rik, Sec24a,
Btf3, Ddx19b, Togaram1, Zfp27, Prr18, Rpain, Rc3h2, Pigb, Cisd1, L1td1, Metap1, Dhodh, Mcmbp, Osgep, Max, Wdhd1, Trim39, Iars1, Rell1, Cenpe, Hexd, Slc19a2, Hnrnpa1, Nit1, Kcnb2,
Vps26c, Luc7l, Wdr70, Zbtb25, Hnrnpl, Atp5pb, Dynlt2b, Dph1, Lap3, Ube2i, Tedc1, Ikbip, Polr3e, Slx1b, Arl6ip6, Bcl7b, Lemd2, Fhip1b, Zbed4, Tut1, Pqbp1, Polr3k, Adss1, Adat3, Rrp1,
Naxd, Tm9sf4, Mms22l, Chchd1, Slc35b4, Ywhaq, Rmp64, B230307C23Rik, Zbtb35, Scaf8, Rnf167, Smarcal1, Cnot7, Inpp5d, Nfs1, Trim25, Slc22a5, Ephb6, Tsc2, Adam23, Dcun1d3, Crebrf, Ehmt1, Arih2, Dis3l2,
Rps15a, Nasp, Wdr45b, Extl3, Golga7, Wac, Zbtb48, Rpp38, Gmppb, Ube2s, Anxa5, Atpaf2, Guk1, Gabrb3, Chac1, Jmy, Atpaf1, Bckdha, Adra2b, Myef2, Cuta, Zfp664, Taldo1, Dbp, Cyp51,
Hnrnpk, Ccnq, Fbxl4, Dnajc7, Timm17b, Mrnip, Ppid, Hax1, Csk, Rpl11, Dtnb, Rmnd1, Yif1b, Pik3ip1, Nsd1, Romo1, Elmod2, P2rx3, Nedd4, Spg11, Rpl14, Rbl1, Fam168b, Snrnp40, Armc9,
Cinp, Rpap2, Wdr55, Bloc1s4, Zfp11, Mink1, Mknk1, Hdac4, Hspa8, Phf7, Phlda3, Alkbh5, Sap25, Inhbe, Taf12, Lgals8, Brix1, Armc6, Arhgef2, Zfp213, Esf1, Rps6kb1, Heatr1, Ankrd13a, Dctd,
Orai2, Mxi1, Slc9a1, Fxyd6, Bloc1s3, Rpe, Specc1l, Mapk1ip1l, Pus1, Larp7, Gtse1, Ankrd28, Abcd4, Ostm1, Syn3, Pde7a, Ccdc43, Paox, Ctu2, Aqr, Ampd2, Mastl, Sass6, Kctd10, Prdm15,
Pgam1, Arhgdia, Snrnp200, Mdc1, Zfp644, Polr2m, Dsn1, Maco1, Sec31a, Slc39a9, Aldh6a1, Trpm8, Fxn, Uba1, Zbtb20, Bcl7c, Wwc2, Tenm3, Mdh2, Kif20b, Zfp318, Nup93, Hgsnat, Itprid2, Srpk2,
Phospho1, Map3k5, Tecpr2, Sqle, Dusp7, Xpnpep3, Ddx54, Psma8, Zfp420, Tbc1d16, Taf1a, H4c1, Polr2b, Arid4a, Zdhhc20, Txn1, Zfp341, Ywhaz, Vcpkmt, Dus2, Abi2, Cdca4, Cdc23, Gnl1, Ubxn8,
Gtf2ird2, Tasor, Rwdd4a, Galnt6, Alkbh4, Nthl1, Hmgxb3, Nr1d1, Rps29, Prpf19, Zfp524, Sdhaf4, Usp24, Cep104, Ssna1, G2e3, Rsl1d1, Tdrd5, Bscl2, 1810049J17Rik, Fdx2, Snrpd1, Atm, Atp1b1, Gm21974,
Cdca3, Mmgt2, Atl3, Armc2, Pbk, Mcrs1, Eif3d, Gnpda1, Tmem79, Dusp12, Maged1, Hnrnpu, Gm20390, Tfcp2l1, Creld2, Ddx6, Arl6ip1, Serinc1, Sft2d1, Far1, Trip11, Atrip, Nup58, Rpp25l, Rnf8,
Prdm10, Tmem223, Atg10, Litaf, Ube2e3, L3mbtl2, Mpz, Gtf2a2, Fbxo30, Slc39a6, Dynll2, Npm3, Zbtb9, Spc24, Ark2n, Dnajc5, Brat1, Prpf40b, Noa1, Gbe1, Pnldc1, Cul3, Uba6, Msh2, Mrm3,
Zfp384, Fam204a, Lrwd1, Lyrm7, Trmt112, Tnfaip3, Lrrc75a, Map4k2, Zfp623, Rad23b, Oser1, Fibp, Gle1, Bola2, Snapin, Snd1, Serbp1, Cox15, Srsf11, Rab34, Smg7, Parg, Mapda, Rab33b, Prkcsh,
Usp13, Ap1ar, Ca7, Kdsr, Ints5, Dhx33, Hace1, Cspg5, Edrf1, Dctn2, Cct4, Sgsh, Mei1, Mettl13, Zc3h15, Use1, Usp42, Odad1, Mtmr14, Itfg1, Brox, Grik4, Nfe2l1, Ppp1r15b, Ociad1,
Zc3h14, Uba2, Cul5, Rce1, Helq, Ss18, Pofut2, Cep70, Rbmxl1, Hs1bp3, Mcm6, 4930519P11Rik, Stk40, Catsper2, Prkar1a, Ndufs6, Pgap3, Iars2, Cpsf6, Tma16, Dus1l, Cxcl14, Mettl22, Srgap1, Chtf8,
Rps27l, Tfb1m, Mapre1, Pid1, Scap, Nkrf, Usp43, Ttc19, Nifk, Naa20, Ube2q1, Poli, Tbc1d7, Pdcd11, Snrpc, Gapvd1, Zeb2, Eif4g1, Ints6, Por, Gm21411, Birc6, Prmt3, Ndc80, Slc12a6,
Ston1, Bphl, Nob1, Atp5mk, Erp29, Dpp3, Kcnip3, Srp9, Jtb, Oxct1, Sec24c, Abhd17c, Cks1b, Xrcc5, Zfp39, Rprd2, Pla2g15, Cog5, Tmem209, Zc3h11a, Smyd4, Polr2i, Dhx15, Prr3, Cdc73,
Rhod, Kdm5b, Eef2kmt, Pif1, Zfp655, Coa4, Poglut2, Pms2, Tmed8, Srfbp1, Ccdc93, Mtmr4, Chaf1a, Mrpl54, Bzw2, Eef1akmt3, Nek2, Trp53inp1, Eif4a3, Washc1, Cln5, Emg1, Agpat1, Fyttd1, Zfp936,
Mgat2, Brinp1, Ddx19a, Zfp2, Klf16, Prss48, Dnajb1, Ecd, Sntb2, Uevld, Zmat5, Rgs22, Acox1, Napepld, Zbtb14, Hus1, Vps41, Txndc12, Epop, Nap1l3, Nemp1, Lats1, Cycs, Purb, Pnrc2,
Rpl23, Acaca, Blmh, Suco, Tex30, Pim2, Arhgap19, Cdca5, Ranbp17, Nsmce2, Cacybp, Clcn2, Rnf185, Diaph1, Mgst3, Aatf, Polr1f, Vps37a, Cenpk, Sfmbt1, Scp2, Zmym6, Apaf1, Xpo5, Tysnd1,
Washc2, Mapk8, Retreg3, Ccdc62, Lsm7, Pfas, H2ax, 4933408J17Rik, Xbp1, Lsm14a, Mlf2, Hscb, Otulin, Trim44, Tnfrsf9, Bag4, Pipox, Plekhf1, Rpl13a, Cog2, H2ac21, Opa3, Zfp422, Exoc2, Mrpl57,
Mtrex, Urgcp, Cdc34, Atp13a1, Cfdp1, Zmym5, Uqcr10, Ing5, Mapk6, Lifr, Dnph1, Zfp687, Mov10l1, Ncoa5, Cdon, Zmynd19, Naa16, Chst12, Rhob, Senp3, Midn, Asnsd1, Tmem175, Pold3, Ccdc85b,
Zfp961, Ppat, Cd63, Ranbp1, Slc25a40, Phpt1, Nol8, Apex1, Eif1ax, Gtf2h1, Trip4, Pla2g6, Ccnt1, Sf3a1, Zfp280b, Ercc6, Ppp4r3a, Anapc2, Tax1bp3, Brwd1, Atox1, Gne, Mrpl1, Ubac1, Birc5,
Mtf2, Ctnnb1, Idh1, Gpi1, Ppp5c, Zfp706, Cds2, Senp1, Rrs1, Thoc3, Pycr1, Grb2, Styxl1, Pex7, Ube2d2a, Oplah, Odc1, Gtf2f1, Itpa, Cep131, Atic, Maip1, Mthfd1, Tsga10, Ankrd40,
Ccnb2, Vps33a, Dlgap5, Mtor, Coil, Trim28, Dus4l, Orc5, Heatr3, Kpna4, Zbtb44, Dnajc11, B4galt7, Kif3b, Zcchc17, Rnf149, Dennd10, Pcyox1l, Nln, 1810062G17Rik, Hspa4, Kcnj4, Tnfrsf22, Mthfd1l, Map1lc3b,
Nolc1, Lias, Ankrd26, Grwd1, Pemt, Zbtb18, Tjp1, Fbxo21, Tmem230, Dctn5, Gnptg, Lrrc20, Tppp, Npm1, Ppcdc, Brd9, Fhl4, Kif20a, Rwdd1, Zzz3, Ankle2, Trmt6, Eif3e, Cdk7, Nol7,
Prmt5, Gsta4, Akap13, Tubb5, Clpp, Hccs, Septin9, Tufm, Mgme1, Mia3, Nup50, Lmnb2, Brd8, Efcab7, Khdrbs1, Sf3b2, Dimt1, Rnf114, Akap11, Cnnm1, Setd6, Paip2b, Tmem222, Tasor2, Dgcr2,
Calu, Gpat4, Emc7, Retreg2, Rubcn, Asf1b, Igsf9, Esco1, Shisal2a, Crebzf, Pgls, Dhx29, Ankrd29, Ankrd13c, Zfp451, Nlk, Banp, Mis12, Set, Lsm1, Hira, Tstd2, Myl12a, Cacnb3, Cd320,
Adrm1, Glrx2, Csnk1g2, Abl2, Nusap1, Plekha2, Zfp292, Ddx52, Prkdc, Cenpp, Mrgbp, Dip2b, Mphosph9, Nle1, Ccdc134, Cggbp1, Mars1, Gorasp2, Trmt2a, Gm42957, Klhdc8b, Myd88, Dazap1, Nsl1, Ccdc59,
Grin1, Bnip1, Wnk2, Hat1, Cript, Knop1, Ube2l3, Picalm, Usp36, Ggact, Eif4a2, Sp3, Lmf2, Rpl35, Btf3l4, Fosl2, Spring1, Lyrm1, Cbx5, Ipo9, Grhl3, Mrps18c, Ints11, Foxm1, Zfp628,
D2hgdh, Mnd1, Alkbh1, Cdk1, Kazn, Skp1, Rpl22, Pus7, Nudt19, Dnajb11, Mrps9, Zkscan3, Aacs, Hlf, Pfkfb3, Actr6, Lnpk, Asf1a, Sdhc, Crtc1, Zbtb1, Pcmtd1, Dyrk1a, Noc3l, Ppp6r3,
Med22, Prkcz, Mllt10, Nbea, Rgmb, Stx12, Sae1, Pigf, Gtpbp4, Gm20458, Snn, Gars1, Top3b, Lsm4, Syvn1, Fubp1, Rraga, Rabl6, Anapc4, Adgra3, Fra10ac1, Pusl1, Cbs, Kifc5b, Mccc1,
Ube3b, Slc25a16, Slc10a7, Vma12, Capn15, Incenp, Eif4e, Hint1, Shmt1, Tpx2, Dusp1, Cnot10, Cep83, Dtymk, Zbtb11, Zfpl1, Zdhhc17, Gm5447, Myo19, Pkd2l2, Slc35e3, Ercc8, Atg4d, Srsf1, Dennd2c,
Trex1, Wdr90, Tor1aip2, Csnk1d, Pih1d1, Pik3cd, Med26, Atraid, Pex11b, Eif2s3x, Zfp41, Pigp, Sec61a2, Chrnb2, Bola3, Zkscan8, Atg4c, Carhsp1, Uba52, Pigg, Rfxap, Ppa1, Slc25a39, Inip, Ssbp1,
Carf, Mrpl4, Farsa, Psmc3, Tatdn3, Tubgcp3, Tma7, Mcm4, Fancc, Zranb2, Rbm18, Zc3h12a, Echdc2, Tmem14c, Mtnr1a, Rarg, Abce1, Lrrc40, Slc25a36, Fnip2, Gfer, Arhgef39, Nck1, Wdsub1, Acaa1a,
Gls, Ddhd2, Immt, Commd10, Bora, Trmt61a, Arhgap17, Supt3, Gtf3a, Yipf3, St13, Zfp952, Srp19, Sav1, Ptbp1, Psme3, Carnmt1, Phf20l1, Slc1a5, Fdxacb1, Afdn, Dnajc9, Pspc1, Tmem69, Zfp865,
Wtip, Rhou, Commd2, Nek11, Arih1, Rrp1b, Pyurf, Ddx10, Naa12, Txnl4a, Cep72, Csnk1g1, Arpc5, Aldh18a1, Rpl27, Ugcg, E2f8, Brca2, Ubac2, Gm6871, Rfx7, Mettl28, Yars1, Naa35, Igf2r,
Hdlbp, Ost4, Slc35e1, Tmem11, Caml, Ssb, Oxr1, Elovl5, Ppp4r3b, Twnk, Rpl12, Rps13, Serf2, Arl15, Mdn1, Cdk5rap1, Itpripl1, Mzt1, Irf2bpl, Trmt10c, Ficd, Tada2a, Smim10l1, Hoxc5, Sp4,
Il4i1, Slc50a1, Foxk1, Nr4a1, Calm1, Tmem259, Slc52a2, Lipe, Degs1, Vars1, Rnf7, Capn10, Ssx2ip, Lrrc42, Ubxn2a, Oxsr1, Zfp398, Adh5, Ttc14, Rlf, Sik3, Zap70, Arl8b, Serp1, Rad51ap1,
Hdac10, Cers2, Zfp558, Stn1, Begain, Gpam, Ssmem1, Cers6, Mbd6, Bet1, Ydjc, Ap1s2, Tmem41a, Serac1, Wdr53, H2az1, Sgta, Mien1, Edf1, Etfbkmt, Clic1, Plk1, Prss50, Nkiras2, Mrpl58,
Micos10, Brme1, Tmbim1, Atp5f1b, Nmd3, Cct8, Cdc42, Erlec1, Qsox1, Calm3, Tspan15, Cadm4, Psme4, Zfp7, Rpa1, Kctd20, Aprt, Agtpbp1, Cops8, Vipas39, Zfp280d, Rfwd3, Uqcc6, Bambi, Bbs12,
2610021A01Rik, Pus10, Ncoa4, Gm21985, Baz2b, Celf1, Ift25, Akap8l, Hnrnpa0, Slc16a3, Neurog3, Znhit6, Slc35b3, Rab4a, Gnl3, Rab14, Tceanc, Tmem221, Ankhd1, Pde4d, Uso1, Slc25a11

Transcription factor: Dmap1 (DNA methyltransferase 1-associated protein 1)
